Organism: Danio rerio
Source: FishEnrichr library GO Biological Process GeneRIF
Set type: genes linked to the term through PubMed papers that mention both

Genes (16):
wnt2bb zfyve9a nr5a2 klf8 vegfaa mir122 hnf1ba dre-mir-9-1 id2a leg1.1 cnr2 met tp53 tbx2b cnr1 epas1b

Set: hepatocyte differentiation (GO:0070365)
